# negative regulation of chemokine production (GO:0032682)

Organism: Mus musculus
Source: miEAA, GO Annotations mature

microRNAs (1):
- mmu-miR-125a-5p
